negative regulation of microtubule polymerization or depolymerization (GO:0031111)
Mus musculus, miEAA, GO Annotations indirect mature

microRNAs (4):
mmu-miR-205-5p, mmu-miR-377-3p, mmu-miR-677-5p, mmu-miR-9-5p
